Organism: Danio rerio
Source: ZFIN single-gene phenotypes, by affected structure or process
Aspect: zebrafish anatomy

Genes whose perturbation gives this phenotype (8):
- adgrg6 (adhesion G protein-coupled receptor G6): (increased amount) adgrg6<fr24/fr24> ZDB-PUB-190611-12; (increased amount) adgrg6<tb233c/tb233c> ZDB-PUB-190611-12; (swollen) adgrg6<fr24/fr24> ZDB-PUB-190611-12; 1 more
- atp1b2b (ATPase Na+/K+ transporting subunit beta 2b): (malformed) AB + MO3-atp1b2b ZDB-PUB-080922-14
- cog4 (component of oligomeric golgi complex 4): (absent) cog4<b1312/b1312> ZDB-PUB-181006-2
- eya4 (EYA transcriptional coactivator and phosphatase 4): (malformed) AB + MO1-eya4 ZDB-PUB-080922-14; (malformed) AB + MO2-eya4 ZDB-PUB-080922-14
- jag1b (jagged canonical Notch ligand 1b): (increased thickness) jag1b<jj59/jj59> (AB) ZDB-PUB-070629-12
- lmx1bb (LIM homeobox transcription factor 1, beta b): (increased thickness) lmx1bb<jj410/jj410> (AB) ZDB-PUB-070629-12; (shape) lmx1bb<jj410/jj410> (AB) ZDB-PUB-070629-12
- mir15a-1 (microRNA 15a-1): (aplastic) WT + MO1-mir15a-1 ZDB-PUB-090511-8
- pno: (decreased size) pno<jj354/jj354> (AB) ZDB-PUB-070629-12; (decreased size) pno<jj386/jj386> (AB) ZDB-PUB-070629-12

Phenotype: pillar of the lateral semicircular canal
Pillar of the semicircular canal around whose perimeter runs the lateral semicircular canal.
Identifier: ZFA:0007055
Synonyms: lateral hub of the semicircular canal; ventral bar; ventral pillar; ventral piller of the semicircular canal
Parent terms: is a pillar of the semicircular canal; part of lateral semicircular canal
